Set: PMC5010489 F2
Species: Homo sapiens
Database: Enrichr library PFOCR Pathways 2023
Study: PMC5010489
Set type: genes read from a pathway figure of a published paper
Resource: https://pfocr.wikipathways.org/

Genes (13):
- IFNAR1 (interferon alpha and beta receptor subunit 1)
- IFNAR2 (interferon alpha and beta receptor subunit 2)
- IRF3 (interferon regulatory factor 3)
- IRF7 (interferon regulatory factor 7)
- JAK1 (Janus kinase 1)
- MAVS (mitochondrial antiviral signaling protein)
- STAT1 (signal transducer and activator of transcription 1)
- STAT2 (signal transducer and activator of transcription 2)
- TANK (TRAF family member associated NFKB activator)
- TBK1 (TANK binding kinase 1)
- TLR3 (toll like receptor 3)
- TRAF3 (TNF receptor associated factor 3)
- TYK2 (tyrosine kinase 2)
